# Smith-Lemli-Opitz syndrome

Organism: Homo sapiens
Source: GenCC gene-disease validity submissions

Genes (1):
- DHCR7 (7-dehydrocholesterol reductase): definitive (autosomal recessive, ClinGen) PMID:9634533 PMID:9653161; strong (autosomal recessive, Labcorp Genetics (formerly Invitae)) PMID:9634533 PMID:9653161; definitive (autosomal recessive, Laboratory for Molecular Medicine); definitive (autosomal recessive, Myriad Women's Health); 4 more

Identifier: MONDO:0010035
